# clathrin-dependent endocytosis

Organism: Candida tropicalis MYA-3404
Source: Gene Ontology annotations
Aspect: biological process
Evidence codes: IEA electronic annotation

An endocytosis process that begins when material is taken up into clathrin-coated pits, which then pinch off to form clathrin-coated endocytic vesicles.

Genes annotated directly (1):
- APM4 (Apm4p): acts upstream of or within, IEA

Identifier: GO:0072583
Synonyms: clathrin coated pit-dependent endocytosis; clathrin-mediated endocytosis; CME
Parent terms: is a receptor-mediated endocytosis
